GO term: protein localization to nucleus
Species: Dictyostelium discoideum
Database: Gene Ontology annotations
Description: A process in which a protein transports or maintains the localization of another protein to the nucleus.
Identifier: GO:0034504
Synonyms: protein localisation to nucleus; protein localization in cell nucleus; protein localization in nucleus
Parent terms: is a protein localization to organelle
Child terms with annotated genes: protein import into nucleus (39); maintenance of protein location in nucleus (2); protein localization to nuclear envelope (4)
Aspect: biological process
Evidence codes: IBA biological aspect of ancestor; IMP mutant phenotype

Genes annotated directly (5):
- gefE (Ras guanine nucleotide exchange factor): involved in, IMP (has input gatC) PMID:24282234
- DDB_G0268786 (hypothetical protein): involved in, IBA
- icmA-2 (prenylcysteine methyltransferase): acts upstream of or within, IMP (has input DDB_G0289429) PMID:22572958
- ptpC (phosphotyrosine phosphatase ptp3): involved in, IMP (has input dstC; part of cellular response to stress) PMID:18305004
- icmA-1 (prenylcysteine methyltransferase): acts upstream of or within, IMP (has input DDB_G0289429) PMID:22572958

Further genes annotated to more specific terms (42):
- nup54 (nucleoporin 54)
- DDB_G0269502 (hypothetical protein)
- nup133 (nucleoporin 133)
- sec13 (WD40 repeat-containing protein)
- DDB_G0274915 (hypothetical protein)
- cnrP (importin 9)
- DDB_G0273595 (hypothetical protein)
- DDB_G0272294 (hypothetical protein)
- ranA (GTP-binding nuclear protein Ran)
- nup155 (nucleoporin 155)
- DDB_G0268246 (hypothetical protein)
- nutf2 (nuclear transport factor 2)
- DDB_G0272318 (hypothetical protein)
- DDB_G0281747 (OPI10 family protein)
- nup85 (nucleoporin 85)
- DDB_G0279045 (hypothetical protein)
- DDB_G0293544 (centrosomal protein 248 kDa)
- DDB_G0279693 (hypothetical protein)
- DDB_G0277993 (hypothetical protein)
- tnpo (hypothetical protein)
- DDB_G0276109 (hypothetical protein)
- DDB_G0279039 (hypothetical protein)
- DDB_G0272200 (hypothetical protein)
- ranB (GTP-binding nuclear protein Ran)
- DDB_G0268790 (hypothetical protein)
- DDB_G0269860 (hypothetical protein)
- ipo13A (importin 13)
- mip1-2 (MEK1 interacting protein 1)
- nup98 (hypothetical protein)
- nup62 (nuclear pore protein)
- DDB_G0283745 (armadillo-like helical domain-containing protein)
- DDB_G0291650 (importin subunit beta-3)
- accA (acetyl-CoA carboxylase)
- ipo4 (importin 4)
- mip1-1 (MEK1 interacting protein 1)
- nup93 (nucleoporin 93)
- DDB_G0288073 (hypothetical protein)
- DDB_G0273149 (hypothetical protein)
- DDB_G0276413 (armadillo repeat-containing protein)
- nup107 (nucleoporin 107)
- DDB_G0278973 (hypothetical protein)
- ipo13B (importin 13)
